# pyrimidine-specific mismatch base pair DNA N-glycosylase activity

Organism: Xenopus laevis
Source: Gene Ontology annotations
Aspect: molecular function
Evidence codes: IEA electronic annotation

Catalysis of the removal of mismatched pyrimidine bases in DNA. Enzymes with this activity recognize and remove pyrimidines present in mismatches by cleaving the N-C1' glycosidic bond between the target damaged DNA base and the deoxyribose sugar. The reaction releases a free base and leaves an apyrimidinic (AP) site.

Genes annotated directly (1):
- mbd4.L (methyl-CpG binding domain 4, DNA glycosylase L homeolog): enables, IEA

Further genes annotated to more specific terms (1):
tdg.S

Identifier: GO:0008263
Synonyms: G/T-mismatch-specific thymine-DNA glycosylase activity
Parent terms: is a mismatch base pair DNA N-glycosylase activity
Child terms with annotated genes: G/T mismatch-specific thymine-DNA glycosylase activity (1)
